ECM1 (Homo sapiens): relations recorded in MSigDB transcription factor motif sets

ECM1 has its expression controlled by ATF4; BACH1; ETS2; JUN.